Organism: Homo sapiens
Source: miEAA, miRWalk GO mature

microRNAs (71):
- hsa-let-7a-5p
- hsa-let-7b-5p
- hsa-miR-100-5p
- hsa-miR-101-3p
- hsa-miR-106a-5p
- hsa-miR-106b-3p
- hsa-miR-106b-5p
- hsa-miR-107
- hsa-miR-1229-3p
- hsa-miR-124-3p
- hsa-miR-125a-5p
- hsa-miR-126-3p
- hsa-miR-130b-3p
- hsa-miR-133a-3p
- hsa-miR-134-5p
- hsa-miR-138-5p
- hsa-miR-140-5p
- hsa-miR-145-5p
- hsa-miR-147a
- hsa-miR-148b-3p
- hsa-miR-150-5p
- hsa-miR-155-5p
- hsa-miR-15a-5p
- hsa-miR-15b-5p
- hsa-miR-16-5p
- hsa-miR-17-5p
- hsa-miR-183-5p
- hsa-miR-18a-5p
- hsa-miR-195-5p
- hsa-miR-197-3p
- hsa-miR-199b-5p
- hsa-miR-200b-3p
- hsa-miR-200c-3p
- hsa-miR-204-5p
- hsa-miR-205-5p
- hsa-miR-20a-5p
- hsa-miR-20b-5p
- hsa-miR-21-5p
- hsa-miR-222-3p
- hsa-miR-26b-5p
- hsa-miR-29b-3p
- hsa-miR-29c-3p
- hsa-miR-302d-3p
- hsa-miR-30c-5p
- hsa-mir-31
- hsa-miR-31-5p
- hsa-miR-324-5p
- hsa-miR-330-3p
- hsa-miR-335-5p
- hsa-miR-33a-5p
- hsa-miR-34a-5p
- hsa-miR-34b-3p
- hsa-miR-34b-5p
- hsa-miR-361-5p
- hsa-miR-372-3p
- hsa-miR-373-3p
- hsa-miR-378a-3p
- hsa-miR-383-5p
- hsa-miR-424-5p
- hsa-miR-484
- hsa-miR-503-5p
- hsa-miR-504-5p
- hsa-miR-519c-3p
- hsa-miR-520g-3p
- hsa-miR-520h
- hsa-miR-877-3p
- hsa-miR-877-5p
- hsa-miR-9-5p
- hsa-miR-92a-3p
- hsa-miR-93-5p
- hsa-miR-98-5p

microRNA set: GO0030949 positive regulation of vascular endothelial growth factor receptor signaling pathway
